microRNA set: GO0000790 nuclear chromatin
Species: Rattus norvegicus
Database: miEAA, miRWalk GO mature

microRNAs (10):
- rno-miR-30e-5p
- rno-miR-30d-5p
- rno-miR-146a-5p
- rno-miR-132-3p
- rno-miR-30c-5p
- rno-miR-450a-5p
- rno-miR-27a-3p
- rno-miR-30a-5p
- rno-miR-30b-5p
- rno-miR-27b-3p
